Transcription factor: CLOCK (clock circadian regulator)
Species: Homo sapiens
Database: ChEA3 tissue library, endocrine glands
Content: genes co-expressed with the factor in samples of this tissue

Co-expressed genes (300):
PDS5A, POLR1A, UBR3, VPS13A, MAP3K2, AKAP11, TASOR, PTK2, WDFY3, ARB2A, LMBRD2, TMEM245, USP34, USP9X, LPGAT1, ATR, ARHGAP21, RANBP2, TRAPPC10, APPL1, ECPAS, DIXDC1, USO1, TBC1D5, DMXL1,
ZNF507, HECTD1, AC090094.1, FBXL4, GPR135, IREB2, AGO1, ZBTB44, VWA8, ATRN, SKIC3, BLTP1, NEMP2, ZYG11B, HUWE1, CNOT1, PRKD3, HIPK3, AP1G1, KIF13A, ROCK2, DCAF1, FER, ARFGEF2, CAMSAP2,
SLC22A23, EIF4G2, ATE1, TRIM33, ZNF81, SH3D19, DICER1, CBX5, FHIP2A, PRPF8, PIK3C2A, TASOR2, ZMYM2, ENOX2, GSK3B, SLC35F5, ASPH, DYNC1H1, GFPT1, ATRX, TRIM35, KCTD3, SEL1L, SOS1, BIRC6,
BMPR2, RHOT1, CDC42BPB, PTPRG, SMAD4, BLTP2, EFR3A, WAPL, IL6ST, RAPH1, PIKFYVE, FAM199X, VPS13C, ARHGEF12, NCKAP1, AAK1, ANKRD27, UNC13B, ANKS1A, ZFYVE9, TSTD2, CEP350, RALGAPA1, CDK13, CDC42BPA,
RELCH, DENND4C, ZBTB16, RAB11FIP1P1, MED13L, SAP30L, PIK3CA, SNTB2, SPTBN1, PCDHGB9P, PCM1, DNAJC13, SLC35A5, PPP4R3B, HDLBP, MON2, PIK3R4, ZBTB20, ZNF638, PCNX1, PCGF5, STX17, RALGAPB, PRORP, CLDN20,
GOLGA3, CAPN7, ZBTB41, EPS15, LIFR, PHF3, OSBP, G3BP1, TRIP12, SCAF11, SP1, AGAP1, PTPRS, DENND1B, SNX13, MPDZ, VPS13D, RP11-289A15.1, PHKB, YEATS2, EXOC8, SPEN, USP24, AC006994.1, DPP8,
FEM1B, ZBTB38, ZNF41, SF3B3, EXOC5, PJA2, FAM169A, SOS2, ARHGAP35, ZNF792, TPR, MIA3, TCAF1P1, BPNT2, NCOA2, ZNF516, MFN1, HTT, MYO9A, NR2C2, MYCBP2, DIDO1, ZNF510, MTOR, PIK3R1,
PTPN11, ZBED4, MRTFB, EXOC4, ITPR2, DOCK5, SNX18, FAM120A, CTC-325H20.7, USP25, AC007000.10, RBM12B, ATP1B1P1, AREL1, FBXO42, PRKCI, TGFBR2, ZNF254, DHX30, NACC2, HEATR5A, ARL5A, PDCD6IP, SETBP1, FBXO21,
AC069063.2, ARID1B, BBX, LRBA, IQGAP1, ERC1, COG6, ERCC6L2, LCLAT1, SEC23B, HECTD4, HOOK3, NF1, RFX7, CEP68, EIF4G3, ZNF148, CHD6, DIS3, RAB22A, TRRAP, AC127070.1, ZBTB39, MTR, COG5,
RIPK1, INVS, PRMT3, USP22, ACACA, WWC2, LRP6, DST, ZNF678, RP11-632K20.7, PBRM1, AGPS, FHL5, STAM2, JAK2, ETAA1, TRPC1, SNX19, MED14, RPS6KC1, MDN1, KTN1, RIC8B, TMEM170B, TRIM44,
TMED8, AHCTF1, TNKS, ZXDA, FKBP5, FOCAD, LCOR, POLG, MAP2K4, TNPO1, FAM13B, MTX3, EGFR, SLMAP, XPOT, KDM4C, PATJ, SMARCA5, CUL4B, USP33, HERC2, SENP6, BTBD7, EGLN1, FBXL14,
RP11-958N24.1, ZZZ3, EDEM3, CPLANE1, RP13-39P12.2, EEA1, SZT2, FAT4, DMXL2, STT3B, RARB, SMAD5, SLC30A6, STAT3, COPA, TENT2, CCDC171, QSER1, EIF4B, ERCC6, SETX, CEP192, GDAP2, RIF1, ACTR8
